positive regulation of chromosome condensation
Arabidopsis thaliana, Gene Ontology annotations

Any process that activates or increases the frequency, rate or extent of chromosome condensation.

Identifier: GO:1905821
Synonyms: positive regulation of eukaryotic chromosome condensation; positive regulation of nuclear chromosome condensation; up regulation of chromosome condensation; up regulation of eukaryotic chromosome condensation; up regulation of nuclear chromosome condensation; up-regulation of chromosome condensation
Parent terms: is a regulation of chromosome condensation; is a positive regulation of chromosome organization
Regulates: positively regulates chromosome condensation
Aspect: biological process
Evidence codes: IMP mutant phenotype

Genes annotated directly (2):
- MMD1 (RING/FYVE/PHD zinc finger superfamily protein): acts upstream of or within positive effect, IMP (happens during meiotic cell cycle; occurs in PO:0020047) PMID:32572214
- PKDM7D (Transcription factor jumonji (jmj) family protein / zinc finger (C5HC2 type) family protein): acts upstream of or within positive effect, IMP (happens during meiotic cell cycle; occurs in PO:0020047) PMID:32572214
